Redundant neck skin
Homo sapiens, Enrichr library DisGeNET

Set type: genes associated with a disease
Resource: https://www.disgenet.org

Genes (10):
ATP6V0A2, ATP6V1A, ATP6V1E1, FIG4, HRAS, MRPS16, MRPS22, PEX1, TBX15, VAC14
